Organism: Mus musculus
Source: Gene Ontology annotations
Aspect: biological process
Evidence codes: IEA electronic annotation; ISO sequence orthology

Genes annotated directly (1):
- Gja1 (gap junction protein, alpha 1): involved in, IEA; ISO

Further genes annotated to more specific terms (1):
- Wnt3a (WNT family member 3A)

GO term: positive regulation of mesodermal cell differentiation
Any process that activates or increases the frequency, rate or extent of mesodermal cell differentiation.
Identifier: GO:1905772
Synonyms: positive regulation of mesoderm cell differentiation; up regulation of mesoderm cell differentiation; up regulation of mesodermal cell differentiation; up-regulation of mesoderm cell differentiation; up-regulation of mesodermal cell differentiation; upregulation of mesoderm cell differentiation
Parent terms: is a positive regulation of cell differentiation; is a regulation of mesodermal cell differentiation
Regulates: positively regulates mesodermal cell differentiation
Child terms with annotated genes: positive regulation of mesodermal cell fate specification (1)
